Organism: Caenorhabditis elegans
Source: WormEnrichr library Phenotypes WormBase 2018
Set type: genes associated with a phenotype

Genes (205):
uaf-1, T20B12.7, pop-1, F02E9.3, rps-7, F26E4.7, nmy-2, rpl-11.1, nst-1, rps-26, evl-20, zen-4, mog-5, sas-5, ZC434.4, evl-19, mpk-1, eif-3.C, mtr-4, rps-9, xrn-2, cdc-25.1, pno-1, rps-20, ran-1,
ned-8, pap-1, gpr-1, gasr-8, vha-11, snr-5, inx-8, pha-4, R13A5.7, mek-2, mib-1, tomm-40, grl-10, fasn-1, nhr-61, mlt-2, C47E8.11, eef-1A.1, snf-10, lam-2, bir-2, hsp-1, evl-15, act-4, trcs-1,
cye-1, snu-66, ostb-1, cki-1, cdk-1, gbf-1, rps-15, W04D2.4, Y65B4A.8, rpa-1, mig-6, smn-1, rpl-31, cct-3, vrk-1, stn-1, rpc-2, T19A6.4, fog-1, orc-1, his-65, gtf-2H1, C52E4.12, cyb-3, hars-1,
rpl-15, ctps-1, let-716, fos-1, grl-17, rps-19, plp-1, T23D8.3, ubq-2, sys-1, chs-1, fbf-2, ect-2, mppe-1, clec-205, rpl-39, F57B9.8, lpin-1, nath-10, gld-1, gpx-1, T10B5.3, rpsa-1, F45E12.5, inx-14,
B0511.19, mff-2, rpl-12, fem-1, nog-1, ZK1127.5, his-47, rpl-17, rpc-1, rbx-1, eif-2beta, F10E9.4, Y39G10AR.9, ify-1, cyl-1, pri-2, evl-3, sor-1, rho-1, tbb-2, evl-7, F10E9.5, evl-24, dut-1, Y47G6A.9,
cct-1, pcf-11, evl-18, txt-17, gon-1, rps-8, rpl-26, apc-1, rpn-6.1, rps-10, let-92, fem-2, toe-1, F30A10.9, inx-9, baf-1, rpl-13, pold-2, rbm-22, snr-4, lsm-5, C50E10.2, smc-4, rps-29, R05D3.12,
dcaf-13, spig-1, rpl-10a, erfa-1, gls-1, E02H1.1, knl-2, gpr-2, hmg-4, his-61, fbf-1, vps-4, C48E7.1, rps-27A, prp-9, ran-2, sec-23, syf-1, gcy-33, E03H4.8, byn-1, K12H4.3, met-2, rps-5, rgr-1,
epi-1, ruvb-2, mre-11, set-22, unc-45, F55F8.2, npp-9, icp-1, Y54E10A.10, fem-3, his-68, csn-6, snr-7, Y48G8AL.7, rps-23, tba-2, tads-1, trcs-2, him-1, nlp-48, C52E4.7, wdr-12, iff-1, his-57, rps-3A,
mup-4, rps-28, pro-1, evl-13, eif-3.I

Set: no oocytes WBPhenotype:0000291
